negative regulation of biosynthetic process of antibacterial peptides active against Gram-negative bacteria
Drosophila melanogaster, Gene Ontology annotations

Any process that stops, prevents, or reduces the frequency, rate, or extent of biosynthesis of antibacterial peptides active against Gram-negative bacteria.

Identifier: GO:0002814
Synonyms: down regulation of biosynthetic process of antibacterial peptides active against Gram-negative bacteria; down-regulation of biosynthetic process of antibacterial peptides active against Gram-negative bacteria; downregulation of biosynthetic process of antibacterial peptides active against Gram-negative bacteria
Parent terms: is a negative regulation of antibacterial peptide biosynthetic process; is a regulation of biosynthetic process of antibacterial peptides active against Gram-negative bacteria
Regulates: negatively regulates biosynthetic process of antibacterial peptides active against Gram-negative bacteria
Aspect: biological process
Evidence codes: IDA direct assay; IGI genetic interaction; IMP mutant phenotype

Genes annotated directly (8):
- casp (caspar): involved in, IMP PMID:17050695
- dnr1 (defense repressor 1): involved in, IMP PMID:18775745
- mir-981 (mir-981 stem loop): involved in, IDA PMID:28069431
- mir-9a (mir-9a stem loop): involved in, IDA PMID:28069431
- PGRP-LB (Peptidoglycan recognition protein LB): involved in, IMP PMID:26513145
- PGRP-SC1a (Peptidoglycan recognition protein SC1a): involved in, IGI with PGRP-SC1b, PGRP-SC2 PMID:16518472
- PGRP-SC1b (Peptidoglycan recognition protein SC1b): involved in, IGI with PGRP-SC1b, PGRP-SC2 PMID:16518472; IGI with PGRP-SC2, PGRP-SC1a PMID:16518472
- PGRP-SC2 (Peptidoglycan recognition protein SC2): involved in, IGI with PGRP-SC1a, PGRP-SB2 PMID:16518472; IMP PMID:26513145
